short-term memory
Danio rerio, ZFIN single-gene phenotypes, by affected structure or process

The memory process that deals with the storage, retrieval and modification of information received a short time (up to about 30 minutes) ago. This type of memory is typically dependent on direct, transient effects of second messenger activation.

Identifier: GO:0007614
Parent terms: is a memory
Aspect: biological process

Genes whose perturbation gives this phenotype (2):
- dnmt3ab (DNA methyltransferase 3 alpha b): (decreased duration) dnmt3ab<cy54/cy54> ZDB-PUB-201120-86
- dnmt3aa (DNA methyltransferase 3 alpha a): (decreased duration) dnmt3aa<cy53/cy53> ZDB-PUB-201120-86
